abnormal autopod muscle morphology
Mus musculus, Mouse Genome Informatics, Mammalian Phenotype annotations of single-gene genotypes

any structural anomaly of the muscles of the autopod region

Identifier: MP:0021207
Synonyms: abnormal interosseous muscle of autopod morphology
Parent terms: is a abnormal autopod morphology; is a abnormal limb muscle morphology

Genes whose perturbation gives this phenotype (1):
- Pax9 (paired box 9): Pax9<tm1Rbal>/Pax9<tm1Rbal> PMID:9732271
